Compounds and their targets, Probes & Drugs
Organism: Homo sapiens

PD194815: SBT3 (inhibitor; covalent)
LK-980: SC5D (inhibitor)
ML080: SCARB1 (biochemical pActivity 5.36); NTSR1 (biochemical pActivity 5.02)
ML279 Analog: SCARB1 (cellular pActivity 5.12)
ML279 Analog: SCARB1 (cellular pActivity 6.08)
ML279 Analog: SCARB1 (cellular pActivity 6.64)
ML312: SCARB1 (cellular pActivity 6.86)
ML279 Analog: SCARB1 (cellular pActivity 7.57)
ML279: SCARB1 (cellular pActivity 7.82)
ML278: SCARB1 (cellular pActivity 8.22)
PD085867: SCARB1 (cellular pActivity 8.82)
PD119139: SCD (biochemical pActivity 6.04); SCD1 (biochemical pActivity 6.71)
Sterculic Acid: SCD (biochemical pActivity 6.52; cellular pActivity 6.52)
SW203668 (TFA): SCD (biochemical pActivity 7.27; cellular pActivity 7.66)
T-3764518: SCD (biochemical pActivity 8.33)
WAY-312133: SCD (cellular pActivity 5.2)
SW209049: SCD (cellular pActivity 5.7)
WAY-296862: SCD (cellular pActivity 6.58)
WAY-382520: SCD (cellular pActivity 6.84)
CVT-11127: SCD (cellular pActivity 7.09)
PD217259: SCD1 (biochemical pActivity 5.52); SCD (cellular pActivity 4.89)
PD179879: SCD1 (biochemical pActivity 5.7)
PD216979: SCD1 (biochemical pActivity 6.23)
PD217187: SCD1 (biochemical pActivity 6.43)
MF-152: SCD1 (biochemical pActivity 7.0); SCD (cellular pActivity 6.56)
PD129171: SCD1 (biochemical pActivity 7.33); SCD (cellular pActivity 7.2)
CVT-12012: SCD1 (biochemical pActivity 7.42); SCD (cellular pActivity 8.21)
PD128884: SCD1 (biochemical pActivity 7.8); SCD (cellular pActivity 7.34)
PD129172: SCD1 (biochemical pActivity 7.82); SCD (cellular pActivity 7.26)
CHEMBL1087014: SCD1 (biochemical pActivity 7.82); SCD (cellular pActivity 7.41)
PD128885: SCD1 (biochemical pActivity 7.85); SCD (cellular pActivity 7.47)
PD129174: SCD1 (biochemical pActivity 7.85); SCD (cellular pActivity 7.92)
SCD1 inhibitor-3: SCD1 (biochemical pActivity 8.15); SCD (cellular pActivity 6.99)
MK-8245-analog: SCD1 (biochemical pActivity 8.15; cellular pActivity 6.72); SCD (cellular pActivity 6.04)
XEN723: SCD1 (biochemical pActivity 8.22); SCD (cellular pActivity 8.0)
CAY10566: SCD1 (biochemical pActivity 8.35); SCD (cellular pActivity 6.17)
MK-8245: SCD1 (biochemical pActivity 8.52; cellular pActivity 7.17); SCD (biochemical pActivity 9.0; cellular pActivity 7.14)
PD119137: SCD1 (biochemical pActivity 8.7); SCD (biochemical pActivity 8.52)
MF-438: SCD1 (biochemical pActivity 8.7; cellular pActivity 6.8); SCD (cellular pActivity 7.68)
PD243133: SCD5 (biochemical pActivity 7.16); SCD (biochemical pActivity 7.05)
